# positive regulation of filamentous growth of a population of unicellular organisms in response to neutral pH

Organism: Candida albicans SC5314
Source: Gene Ontology annotations
Aspect: biological process
Evidence codes: IMP mutant phenotype

Any process that activates or increases the frequency, rate or extent of filamentous growth of a population of unicellular organisms in response to neutral pH.

Genes annotated directly (18):
- SSK1 (mitogen-activated protein kinase kinase kinase): acts upstream of or within, IMP PMID:10639412
- ASH1 (DNA-binding transcription repressor): acts upstream of or within, IMP PMID:12446785
- GCN4 (amino acid starvation-responsive transcription factor): acts upstream of or within, IMP PMID:15701793
- SRV2 (adenylate cyclase-binding protein): acts upstream of or within, IMP PMID:19943905
- BMH1 (14-3-3 family protein): acts upstream of or within, IMP PMID:11754483
- SIT4 (type 2A-related serine/threonine-protein phosphatase): acts upstream of or within, IMP PMID:14731272
- CBK1 (serine/threonine protein kinase): acts upstream of or within, IMP PMID:11889116
- CPH2 (Cph2p): acts upstream of or within, IMP PMID:11533231
- SNF2 (SWI/SNF catalytic subunit): acts upstream of or within, IMP PMID:16647065
- GPA2 (guanine nucleotide-binding protein subunit alpha): acts upstream of or within, IMP PMID:12477787; IMP PMID:15673611
- HGC1 (cyclin): acts upstream of or within, IMP PMID:15071502
- UME6 (Zn(II)2Cys6 transcription factor UME6): acts upstream of or within, IMP PMID:18216277; IMP PMID:19054126
- EFG1 (KilA-N domain-containing central transcriptional regulator EFG1): acts upstream of or within, IMP PMID:15218092; IMP PMID:11290709
- SRR1 (Srr1p): acts upstream of or within, IMP PMID:21841121
- MSS11 (Mss11p): acts upstream of or within, IMP PMID:19734367
- VPS11 (tethering complex subunit): acts upstream of or within, IMP PMID:12796286
- SWI1 (Swi1p): acts upstream of or within, IMP PMID:16647065
- CCN1 (Ccn1p): acts upstream of or within, IMP PMID:10330142

Identifier: GO:1900442
Synonyms: up regulation of filamentous growth of a population of unicellular organisms in response to neutral pH; up-regulation of filamentous growth of a population of unicellular organisms in response to neutral pH; upregulation of filamentous growth of a population of unicellular organisms in response to neutral pH
Parent terms: is a regulation of filamentous growth of a population of unicellular organisms in response to neutral pH; is a positive regulation of filamentous growth of a population of unicellular organisms in response to pH
Regulates: positively regulates filamentous growth of a population of unicellular organisms in response to neutral pH
